Vespula maculifrons: curated Gene Ontology annotations
Source: UniProt-GOA
Evidence codes: EXP inferred from experiment; IDA direct assay; ISS sequence or structural similarity

extracellular region (cellular component, GO:0005576)
- C0HKX4 (Apidaecin +S): located in, IDA (part of hemolymph) PMID:7929322
- P57672 (Vespulakinin-1): located in, EXP PMID:1247511
- P0CH89 (Hyaluronidase): located in, ISS
- P51528 (Phospholipase A1): located in, EXP PMID:8199462

defense response to Gram-negative bacterium (biological process, GO:0050829)
- C0HKX4: involved in, IDA PMID:7929322

venom-mediated disruption of extracellular matrix in another organism (biological process, GO:0044523)
- P0CH89: involved in, ISS

IgE binding (molecular function, GO:0019863)
- P0CH89: enables, IDA PMID:6736487

hyalurononglucosaminidase activity (molecular function, GO:0004415)
- P0CH89: enables, ISS
